Organism: Schizosaccharomyces pombe
Source: PomBase single-locus phenotype annotations (part 2 of 3)

Genes whose perturbation gives this phenotype, continued:
- tma22: tma22delta (deletion, cell growth assay) PMID:37787768
- tea2: tea2delta (deletion, cell growth assay) PMID:37787768
- cbf11 (DNA-binding transcription factor, CBF1/Su(H)/LAG-1 family Cbf11): cbf11delta (deletion, cell growth assay) PMID:37787768
- pvg5: pvg5delta (deletion, cell growth assay) PMID:37787768
- nce103: nce103delta (deletion, cell growth assay) PMID:37787768
- tra1: tra1delta (deletion, cell growth assay) PMID:37787768
- csk1: csk1delta (deletion, cell growth assay) PMID:37787768
- pan3: pan3delta (deletion, cell growth assay) PMID:37787768
- mam3: mam3delta (deletion, cell growth assay) PMID:37787768
- SPOM_SPCC126.01C: SPCC126.01cdelta (deletion, cell growth assay) PMID:37787768
- SPOM_SPBC14F5.10C: SPBC14F5.10cdelta (deletion, cell viability assay) PMID:34984977
- sgf11: sgf11delta (deletion, cell growth assay) PMID:37787768
- emr1 (ermes regulator Emr1): emr1delta (deletion, cell growth assay) PMID:37787768
- arg12: arg12delta (deletion, cell growth assay) PMID:37787768
- png3: png3delta (deletion, cell growth assay) PMID:37787768
- pxl1: pxl1delta (deletion, cell growth assay) PMID:37787768
- atg43 (mitophagy receptor Atg43): atg43delta (deletion, cell growth assay) PMID:37787768
- SPOM_SPBC18E5.10: SPBC18E5.10delta (deletion, cell growth assay) PMID:37787768
- spn2: spn2delta (deletion, cell growth assay) PMID:37787768
- srx1 (sulfiredoxin): srx1delta (deletion, cell growth assay) PMID:37787768; srx1delta (deletion, cell growth assay) PMID:27005325
- gap1 (GTPase-activating protein Gap1): gap1delta (deletion, cell growth assay) PMID:37787768
- SPOM_SPBC17A3.06: SPBC17A3.06delta (deletion, cell growth assay) PMID:37787768
- tim11: tim11delta (deletion, cell growth assay) PMID:37787768
- pfd2: pfd2delta (deletion, cell growth assay) PMID:37787768
- mso1: mso1delta (deletion, cell growth assay) PMID:37787768
- mmp1: mmp1delta (deletion, cell growth assay) PMID:37787768
- met16 (phosphoadenylyl-sulfate reductase (thioredoxin)): met16delta (deletion, cell growth assay) PMID:37787768
- rpl803: rpl803delta (deletion, cell growth assay) PMID:37787768
- clu1: clu1delta (deletion, cell growth assay) PMID:37787768
- pgl1: pgl1delta (deletion, cell growth assay) PMID:37787768
- rnf170: rnf170delta (deletion, cell growth assay) PMID:37787768
- arf6 (ADP-ribosylation factor-like protein Arf6): arf6delta (deletion, cell growth assay) PMID:37787768
- sey1: sey1delta (deletion, cell growth assay) PMID:37787768
- met8: met8delta (deletion, cell growth assay) PMID:37787768
- sur2 (sphingosine hydroxylase/sphingolipid delta-4 desaturase Sur2): sur2delta (deletion, cell growth assay) PMID:37787768
- tda3: btn3delta (deletion, cell growth assay) PMID:37787768
- dia4: dia4delta (deletion, cell growth assay) PMID:37787768
- tsp0 (tspO-like protein): tsp0delta (deletion, cell growth assay) PMID:37787768
- pdc2: pdc2delta (deletion, cell growth assay) PMID:37787768
- ght4: ght4delta (deletion, cell growth assay) PMID:37787768
- spe1: spe1delta (deletion, cell growth assay) PMID:37787768
- tsc1: tsc1delta (deletion, cell growth assay) PMID:37787768
- msy1: msy1delta (deletion, cell growth assay) PMID:37787768
- rec15: rec15delta (deletion, cell growth assay) PMID:37787768
- vps71: vps71delta (deletion, cell growth assay) PMID:37787768
- asl1: asl1delta (deletion, cell growth assay) PMID:37787768
- SPOM_SPAC212.04C (uncharacterized protein): SPAC212.04cdelta (deletion, cell growth assay) PMID:37787768
- cgs2: cgs2delta (deletion, cell growth assay) PMID:37787768
- pha2: pha2delta (deletion, cell growth assay) PMID:37787768
- SPOM_SPAC24B11.07C: SPAC24B11.07cdelta (deletion, cell growth assay) PMID:37787768
- ppk38: ppk38delta (deletion, cell growth assay) PMID:37787768
- SPOM_SPCC320.03: rgt1delta (deletion, cell growth assay) PMID:37787768
- toe3: toe3delta (deletion, cell growth assay) PMID:37787768
- gpt1: gpt1delta (deletion, cell growth assay) PMID:37787768
- qcr8: qcr8delta (deletion, cell growth assay) PMID:37787768
- nem2: nem2delta (deletion, cell growth assay) PMID:37787768
- dhm2: dhm2delta (deletion, cell growth assay) PMID:37787768
- SPOM_SPBC20F10.03: SPBC20F10.03delta (deletion, cell growth assay) PMID:34984977
- rpl39 (60S ribosomal protein eL39 RPL39): rpl39delta (deletion, cell growth assay) PMID:37787768
- pma2: pma2delta (deletion, cell growth assay) PMID:37787768
- pas4: pas4delta (deletion, cell growth assay) PMID:37787768
- qcr2: qcr2delta (deletion, cell growth assay) PMID:37787768
- SPOM_SPCC1494.08C: SPCC1494.08cdelta (deletion, cell viability assay) PMID:34984977; SPCC1494.08cdelta (deletion, cell growth assay) PMID:37787768
- swd1: swd1delta (deletion, cell growth assay) PMID:37787768
- SPOM_SPACUNK4.13C: ola2delta (deletion, cell growth assay) PMID:37787768
- cox16: cox16delta (deletion, cell growth assay) PMID:37787768
- ysp2: ysp2delta (deletion, cell growth assay) PMID:37787768
- rst2: rst2delta (deletion, cell viability assay) PMID:34984977
- did2: did2delta (deletion, cell growth assay) PMID:37787768
- vps11: vps11delta (deletion, cell growth assay) PMID:37787768
- est1 (telomerase regulator Est1): est1delta (deletion, cell growth assay) PMID:37787768
- pdb1 (pyruvate dehydrogenase e1 component beta subunit Pdb1): pdb1delta (deletion, cell growth assay) PMID:37787768
- pmd1: pmd1delta (deletion, cell growth assay) PMID:37787768
- duf89: duf89delta (deletion, cell growth assay) PMID:37787768
- rng8: rng8delta (deletion, cell growth assay) PMID:37787768
- his2: his2delta (deletion, cell growth assay) PMID:37787768
- rad50: rad50delta (deletion, cell growth assay) PMID:37787768
- SPOM_SPAC637.03 (uncharacterized protein): SPAC637.03delta (deletion, cell growth assay) PMID:37787768
- SPOM_SPBC12C2.03C: SPBC12C2.03cdelta (deletion, cell growth assay) PMID:37787768
- sdg1: sdg1delta (deletion, cell growth assay) PMID:37787768
- srs2: srs2delta (deletion, cell growth assay) PMID:37787768
- glo2: glo2delta (deletion, cell growth assay) PMID:37787768
- pfd5: pfd5delta (deletion, cell growth assay) PMID:37787768
- mss116: mss116delta (deletion, cell growth assay) PMID:37787768
- rps1502: rps1502delta (deletion, cell growth assay) PMID:37787768
- SPOM_SPAC30D11.02C: SPAC30D11.02cdelta (deletion, cell growth assay) PMID:37787768
- mti2: mti2delta (deletion, cell growth assay) PMID:37787768
- pan2: pan2delta (deletion, cell growth assay) PMID:37787768
- vps16: vps16delta (deletion, cell growth assay) PMID:37787768
- rpl2402: rpl2402delta (deletion, cell growth assay) PMID:37787768
- ckb1: ckb1delta (deletion, cell growth assay) PMID:37787768
- SPOM_SPNCRNA.190: SPNCRNA.190+ (wild_type, Overexpression, cell growth assay) PMID:34984977
- SPOM_SPAC4G8.08: mrs4delta (deletion, cell growth assay) PMID:37787768
- SPOM_SPBC887.08: SPBC887.08delta (deletion, cell growth assay) PMID:37787768
- chr4: chr4delta (deletion, cell growth assay) PMID:37787768
- ntp1: ntp1delta (deletion, cell growth assay) PMID:37787768
- eca39: eca39delta (deletion, cell growth assay) PMID:37787768
- vps901: vps901delta (deletion, cell growth assay) PMID:37787768
- swi3 (replication fork protection complex subunit Swi3): swi3delta (deletion, cell growth assay) PMID:37787768
- rpa12 (DNA-directed RNA polymerase I core subunit Rpa12): rpa12delta (deletion, cell growth assay) PMID:37787768
- apl5: apl5delta (deletion, cell growth assay) PMID:37787768
- nbs1: nbs1delta (deletion, cell growth assay) PMID:37787768
- rpl3202: rpl3202delta (deletion, cell growth assay) PMID:37787768
- hhf1: hhf1delta (deletion, cell growth assay) PMID:37787768
- fep1: fep1delta (deletion, cell growth assay) PMID:37787768
- ade4: ade4delta (deletion, cell growth assay) PMID:37787768
- SPOM_SPBC20F10.02C: SPBC20F10.02cdelta (deletion, cell growth assay) PMID:34984977
- rad16: rad16delta (deletion, cell growth assay) PMID:37787768
- scs7: scs7delta (deletion, cell growth assay) PMID:37787768
- duo1: duo1delta (deletion, cell growth assay) PMID:37787768
- alg9: alg9delta (deletion, cell growth assay) PMID:37787768
- rpl901: rpl901delta (deletion, cell growth assay) PMID:37787768
- cid13: cid13delta (deletion, cell growth assay) PMID:37787768
- his6 (1-(5-phosphoribosyl)-5-): his6delta (deletion, cell growth assay) PMID:37787768
- shd1: shd1delta (deletion, cell growth assay) PMID:34984977; shd1delta (deletion, cell growth assay) PMID:37787768
- rps101: rps101delta (deletion, cell growth assay) PMID:37787768
- toe1: toe1delta (deletion, cell growth assay) PMID:37787768
- ntu2: ntu2delta (deletion, cell growth assay) PMID:37787768
- gsf2: gsf2delta (deletion, cell growth assay) PMID:37787768
- iqw1: iqw1delta (deletion, cell growth assay) PMID:37787768
- git1: git1delta (deletion, cell growth assay) PMID:37787768
- elf1: elf1delta (deletion, cell growth assay) PMID:37787768
- uba2: uba2delta (deletion, cell growth assay) PMID:37787768
- spn1: spn1delta (deletion, cell growth assay) PMID:37787768
- cys2: cys2delta (deletion, cell growth assay) PMID:37787768
- cms1: cms1delta (deletion, cell growth assay) PMID:37787768
- mef2 (mitochondrial translation elongation factor G): gfm2delta (deletion, cell growth assay) PMID:37787768
- SPOM_SPAC9G1.08C: phi1delta (deletion, cell growth assay) PMID:37787768
- dad1: dad1delta (deletion, cell growth assay) PMID:37787768
- SPOM_SPAC1782.02C: SPAC1782.02cdelta (deletion, cell growth assay) PMID:37787768
- osh42: osh42delta (deletion, cell growth assay) PMID:37787768
- sod1 (superoxide dismutase Sod1): sod1delta (deletion, cell growth assay) PMID:37787768
- cdm1: cdm1delta (deletion, cell growth assay) PMID:37787768
- uro1: uro1delta (deletion, cell growth assay) PMID:37787768
- end3: end3delta (deletion, cell growth assay) PMID:37787768
- cys11: cys11delta (deletion, cell growth assay) PMID:37787768
- tom6: tom6delta (deletion, cell growth assay) PMID:37787768
- izh2: izh2delta (deletion, cell growth assay) PMID:37787768
- spc19: spc19delta (deletion, cell growth assay) PMID:37787768
- alp31: alp31delta (deletion, cell growth assay) PMID:37787768
- bro1: bro1delta (deletion, cell growth assay) PMID:37787768
- abc2: abc2delta (deletion, cell growth assay) PMID:37787768
- trm12 (tRNA 4-demethylwyosine alpha-amino-alpha-carboxypropyltransferase Trm12): trm12delta (deletion, cell growth assay) PMID:37787768
- pzh1 (serine/threonine protein phosphatase Pzh1): pzh1delta (deletion, cell growth assay) PMID:37787768
- pet1: pet1delta (deletion, cell growth assay) PMID:37787768
- vps38: vps38delta (deletion, cell growth assay) PMID:37787768
- rpl501: rpl501delta (deletion, cell growth assay) PMID:37787768
- pgp1: pgp1delta (deletion, cell growth assay) PMID:37787768
- SPOM_SPBPB21E7.10: SPBPB21E7.10delta (deletion, cell growth assay) PMID:37787768
- trm5: trm5delta (deletion, cell growth assay) PMID:37787768
- saf1: saf1delta (deletion, cell growth assay) PMID:37787768
- rps2802: rps2802delta (deletion, cell growth assay) PMID:37787768
- ace2: ace2delta (deletion, cell growth assay) PMID:37787768
- erv29 (cargo receptor protein): erv29delta (deletion, cell growth assay) PMID:37787768
- grn1: grn1delta (deletion, cell growth assay) PMID:37787768
- art1: art1delta (deletion, cell growth assay) PMID:37787768
- met17: met17delta (deletion, cell growth assay) PMID:37787768
- qcr10 (ubiquinol-cytochrome-c reductase complex subunit Qcr10): qcr10delta (deletion, cell growth assay) PMID:37787768
- ogm1: ogm1delta (deletion, cell growth assay) PMID:37787768
- SPOM_SPAP32A8.02: SPAP32A8.02delta (deletion, cell growth assay) PMID:37787768
- sls1: sls1delta (deletion, cell growth assay) PMID:37787768
- git11: git11delta (deletion, cell growth assay) PMID:37787768
- glc8: glc8delta (deletion, cell growth assay) PMID:37787768
- knh4: knh4delta (deletion, cell growth assay) PMID:37787768
- btf3: btf3delta (deletion, cell growth assay) PMID:37787768
- SPOM_SPAC323.07C: SPAC323.07cdelta (deletion, cell growth assay) PMID:37787768
- SPOM_SPAP11E10.01: SPAP11E10.01delta (deletion, cell growth assay) PMID:37787768
- mak2: mak2delta (deletion, cell growth assay) PMID:37787768
- grt1: grt1delta (deletion, cell growth assay) PMID:37787768
- txl1: txl1delta (deletion, cell growth assay) PMID:17476701
- rpm1: rpm1delta (deletion, cell growth assay) PMID:37787768
- uri1: uri1delta (deletion, cell growth assay) PMID:37787768
- ckb2 (CK2 family regulatory subunit protein): ckb2delta (deletion, cell growth assay) PMID:37787768
- sgf29 (SAGA complex subunit Sgf29): sgf29delta (deletion, cell growth assay) PMID:37787768
- met3: met3delta (deletion, cell growth assay) PMID:37787768
- sfk1: sfk1delta (deletion, cell growth assay) PMID:37787768
- nth1: nth1delta (deletion, cell growth assay) PMID:37787768
- SPOM_SPBCPT2R1.02: SPBCPT2R1.02delta (deletion, cell growth assay) PMID:37787768
- rcr1: rcr1delta (deletion, cell growth assay) PMID:37787768
- ubp8: ubp8delta (deletion, cell growth assay) PMID:37787768
- pka1: pka1delta (deletion, cell growth assay) PMID:37787768
- sno1: sno1delta (deletion, cell growth assay) PMID:37787768
- put2: put2delta (deletion, cell growth assay) PMID:37787768
- SPOM_SPCC757.04: SPCC757.04delta (deletion, cell growth assay) PMID:37787768
- nup60: nup60delta (deletion, cell growth assay) PMID:37787768
- SPOM_SPBC1604.03C: SPBC1604.03cdelta (deletion, cell growth assay) PMID:37787768
- rrp17: rrp17delta (deletion, cell growth assay) PMID:37787768
- pex13: pex13delta (deletion, cell growth assay) PMID:37787768
- fhn1: fhn1delta (deletion, cell growth assay) PMID:37787768
- ecm33: ecm33delta (deletion, cell growth assay) PMID:37787768
- cdc73: cdc73delta (deletion, cell growth assay) PMID:37787768
- dpc13: dpc13delta (deletion, cell growth assay) PMID:37787768
- pep3: pep3delta (deletion, cell growth assay) PMID:37787768
- met1: met1delta (deletion, cell growth assay) PMID:37787768
- trx1: trx1delta (deletion, cell growth assay) PMID:37787768; trx1delta (deletion, cell growth assay) PMID:27005325
- pmt3: pmt3delta (deletion, cell growth assay) PMID:37787768
- apq12: apq12delta (deletion, cell growth assay) PMID:37787768
- sgf73: sgf73delta (deletion, cell growth assay) PMID:37787768
- SPOM_SPAC3A12.08: SPAC3A12.08delta (deletion, cell growth assay) PMID:37787768
- new11: new11delta (deletion, cell growth assay) PMID:37787768
- gud1: gud1delta (deletion, cell growth assay) PMID:37787768
- aps2: aps2delta (deletion, cell growth assay) PMID:37787768
- arb1: arb1delta (deletion, cell growth assay) PMID:37787768
- cwf12: cwf12delta (deletion, cell growth assay) PMID:37787768
- vta1: vta1delta (deletion, cell growth assay) PMID:37787768
- SPOM_SPAC26H5.07C: SPAC26H5.07cdelta (deletion, cell growth assay) PMID:37787768
- rps2201: rps2201delta (deletion, cell growth assay) PMID:37787768
- mms2 (ubiquitin-conjugating enzyme Mms2): mms2delta (deletion, cell growth assay) PMID:37787768
- php3 (CCAAT-binding factor complex subunit Php3): php3delta (deletion, cell growth assay) PMID:37787768
- tif310: tif310delta (deletion, cell growth assay) PMID:34984977
- arb2: arb2delta (deletion, cell growth assay) PMID:37787768
- gpi7: gpi7delta (deletion, cell growth assay) PMID:37787768
- grx5: grx5delta (deletion, cell growth assay) PMID:37787768
- mde2: mde2delta (deletion, cell growth assay) PMID:37787768
- gos1: gos1delta (deletion, cell growth assay) PMID:37787768
- SPOM_SPAC1039.08: soa1delta (deletion, cell growth assay) PMID:37787768
- ght8: ght8delta (deletion, cell growth assay) PMID:37787768
- aif1: aif1delta (deletion, cell growth assay) PMID:37787768
- alg14: alg14delta (deletion, cell growth assay) PMID:37787768
- rhp1602: rhp1602delta (deletion, cell growth assay) PMID:37787768
- fra2: fra2delta (deletion, cell growth assay) PMID:37787768
- mug98: mug98delta (deletion, cell growth assay) PMID:37787768
- apl6: apl6delta (deletion, cell growth assay) PMID:37787768
- SPOM_SPBC12C2.01C: SPBC12C2.01cdelta (deletion, cell growth assay) PMID:37787768
- svp26: svp26delta (deletion, cell growth assay) PMID:37787768
- liz1: liz1delta (deletion, cell growth assay) PMID:37787768
- vps35 (retromer complex subunit Vps35): vps35delta (deletion, cell growth assay) PMID:37787768
- eki1: eki1delta (deletion, cell growth assay) PMID:37787768
- sir1: sir1delta (deletion, cell growth assay) PMID:37787768
- sgp1: sgp1delta (deletion, cell growth assay) PMID:37787768
- prf1: prf1delta (deletion, cell growth assay) PMID:37787768
- SPOM_SPCC663.08C: SPCC663.08cdelta (deletion, cell growth assay) PMID:37787768
- SPOM_SPAPB2C8.01: pfl10delta (deletion, cell growth assay) PMID:37787768
- did4: did4delta (deletion, cell growth assay) PMID:37787768
- sfr1: sfr1delta (deletion, cell growth assay) PMID:37787768
- rdp1: rdp1delta (deletion, cell growth assay) PMID:37787768
- ade7: ade7delta (deletion, cell growth assay) PMID:37787768
- atp16: atp16delta (deletion, cell growth assay) PMID:37787768
- cid12: cid12delta (deletion, cell growth assay) PMID:37787768
- SPOM_SPBPB8B6.05C: SPBPB8B6.05cdelta (deletion, cell growth assay) PMID:37787768
- bdc1: bdc1delta (deletion, cell growth assay) PMID:37787768
- ymr1: ymr1delta (deletion, cell growth assay) PMID:37787768
- erp2: erp2delta (deletion, cell growth assay) PMID:37787768
- SPOM_SPBC365.16: SPBC365.16delta (deletion, cell growth assay) PMID:37787768
- pex14: pex14delta (deletion, cell growth assay) PMID:37787768
- erg5 (C-22 sterol desaturase Erg5): erg5delta (deletion, cell growth assay) PMID:37787768
- hhp1 (serine/threonine protein kinase (CK1 family) Hhp1): hhp1delta (deletion, cell growth assay) PMID:37787768
- bit61: bit61delta (deletion, cell growth assay) PMID:37787768
- SPOM_SPAC1805.16C (purine nucleoside phosphorylase): SPAC1805.16cdelta (deletion, cell growth assay) PMID:37787768
- SPOM_SPAC8E11.04C: pah1delta (deletion, cell growth assay) PMID:37787768
- mug100: mug100delta (deletion, cell growth assay) PMID:37787768
- SPOM_SPBPJ4664.02 (glycoprotein): SPBPJ4664.02delta (deletion, cell growth assay) PMID:37787768
- fun14: fun14delta (deletion, cell growth assay) PMID:37787768
- lys2 (homoaconitate hydratase Lys2): lys2delta (deletion, cell growth assay) PMID:37787768
- rps1201: rps1201delta (deletion, cell growth assay) PMID:37787768
- pof3: pof3delta (deletion, cell growth assay) PMID:37787768
- tif512: tif512delta (deletion, cell growth assay) PMID:37787768
- trk2: trk2delta (deletion, cell growth assay) PMID:37787768
- meu22: meu22delta (deletion, cell growth assay) PMID:37787768
- SPOM_SPBC1861.05: SPBC1861.05delta (deletion, cell growth assay) PMID:37787768
- SPOM_SPAC6B12.04C (aminotransferase class I and II): SPAC6B12.04cdelta (deletion, cell growth assay) PMID:37787768
- SPOM_SPBC18E5.09C: SPBC18E5.09cdelta (deletion, cell growth assay) PMID:37787768
- tps3 (alpha,alpha-trehalose-phosphate synthase): tps3delta (deletion, cell viability assay) PMID:34984977
- plb1: plb1delta (deletion, cell growth assay) PMID:37787768
- cis4: cis4delta (deletion, cell growth assay) PMID:37787768
- cfr1: cfr1delta (deletion, cell growth assay) PMID:37787768
- csn5: csn5delta (deletion, cell growth assay) PMID:37787768
- kgd2: kgd2delta (deletion, cell growth assay) PMID:37787768
- eri1 (double-strand siRNA ribonuclease Eri1): eri1delta (deletion, cell growth assay) PMID:37787768
- ste20: ste20delta (deletion, cell growth assay) PMID:37787768
- syt22: syt22delta (deletion, cell growth assay) PMID:37787768
- vps4: vps4delta (deletion, cell growth assay) PMID:37787768
- lys12: lys12delta (deletion, cell growth assay) PMID:37787768
- cuf1 (Cu-sensing transcription factor Cuf1): cuf1delta (deletion, cell growth assay) PMID:37787768
- coq4: coq4delta (deletion, cell growth assay) PMID:37787768
- vps41: vps41delta (deletion, cell growth assay) PMID:37787768
- tif51: tif51delta (deletion, cell growth assay) PMID:37787768
- agl1: agl1delta (deletion, cell growth assay) PMID:37787768
- but2: but2delta (deletion, cell growth assay) PMID:37787768
- pit1: pit1delta (deletion, cell growth assay) PMID:37787768
- eos1: eos1delta (deletion, cell growth assay) PMID:37787768
- ada1: ada1delta (deletion, cell growth assay) PMID:37787768
- gst2: gst2delta (deletion, cell growth assay) PMID:12063243
- rps1701: rps1701delta (deletion, cell growth assay) PMID:37787768
- ank1: ank1delta (deletion, cell growth assay) PMID:37787768
- gld1: gld1delta (deletion, cell growth assay) PMID:37787768
- npp106: npp106delta (deletion, cell growth assay) PMID:37787768
- rpl4101: rpl4101delta (deletion, cell growth assay) PMID:37787768
- pcd1: pcd1delta (deletion, cell growth assay) PMID:37787768
- dhc1: dhc1delta (deletion, cell growth assay) PMID:37787768
- mic10: mic10delta (deletion, cell growth assay) PMID:37787768
- cid14: cid14delta (deletion, cell growth assay) PMID:37787768
- rps2302: rps2302delta (deletion, cell growth assay) PMID:37787768
- sst4: sst4delta (deletion, cell growth assay) PMID:37787768
- SPOM_SPBC1347.09: SPBC1347.09delta (deletion, cell growth assay) PMID:37787768
- trx2: trx2delta (deletion, cell growth assay) PMID:37787768
- SPBC460.01c: SPBC460.01cdelta (deletion, cell growth assay) PMID:37787768
- sty1: sty1delta (deletion, cell growth assay) PMID:37787768; sty1delta (deletion, cell growth assay) PMID:9585505; sty1delta (deletion, cell growth assay) PMID:27005325
- SPOM_SPAC607.02C: SPAC607.02cdelta (deletion, cell growth assay) PMID:37787768
- kap123: kap123delta (deletion, cell growth assay) PMID:37787768
- trm734: trm734delta (deletion, cell growth assay) PMID:37787768
- SPOM_SPAC1B1.02C: SPAC1B1.02cdelta (deletion, cell growth assay) PMID:37787768
- ntu1: ntu1delta (deletion, cell growth assay) PMID:37787768
- ppr7: ppr7delta (deletion, cell growth assay) PMID:37787768
- mpp6: mpp6delta (deletion, cell growth assay) PMID:37787768
- cfh4 (chitin synthase regulatory factor): cfh4delta (deletion, cell growth assay) PMID:37787768
- mga2: mga2delta (deletion, cell growth assay) PMID:37787768
- ctp1: ctp1delta (deletion, cell growth assay) PMID:37787768
- ric1: ric1delta (deletion, cell growth assay) PMID:37787768
- nur1: nur1delta (deletion, cell growth assay) PMID:37787768
- pex8: pex8delta (deletion, cell growth assay) PMID:37787768
- pof8: pof8delta (deletion, cell growth assay) PMID:37787768
- grx2: grx2delta (deletion, cell growth assay) PMID:37787768
- SPOM_SPBC1105.01: SPBC1105.01delta (deletion, cell growth assay) PMID:37787768
- cat1 (plasma membrane arginine/lysine amino acid transmembrane transporter Cat1): cat1delta (deletion, cell growth assay) PMID:37787768
- gtr1: gtr1delta (deletion, cell growth assay) PMID:37787768
- tac1: tac1delta (deletion, cell growth assay) PMID:37787768
- SPOM_SPAC27E2.01: SPAC27E2.01delta (deletion, cell growth assay) PMID:37787768
- coa2: coa2delta (deletion, cell growth assay) PMID:37787768
- rsc4 (RSC complex bromodomain subunit Rsc4): rsc4delta (deletion, cell growth assay) PMID:37787768
- lat1: lat1delta (deletion, cell growth assay) PMID:37787768
- isu1 (Fe-sulfur cluster assembly protein Isu1): isu1delta (deletion, cell growth assay) PMID:37787768
- rex3: rex3delta (deletion, cell growth assay) PMID:37787768
- rga2: rga2delta (deletion, cell growth assay) PMID:37787768
- plb3 (lysophospholipase Plb3): plb3delta (deletion, cell growth assay) PMID:37787768
- meu29 (protein meu29): meu29delta (deletion, cell growth assay) PMID:37787768
- ago1: ago1delta (deletion, cell growth assay) PMID:37787768

Phenotype: sensitive to tert-butyl hydroperoxide
A phenotype observed in the vegetative growth phase of the life cycle in which cells show increased sensitivity to tert-butyl hydroperoxide (TBHP or t-BOOH). Cells stop growing (and may die) at a concentration of tert-butyl hydroperoxide that allows wild type cells to grow.
Identifier: FYPO:0000797
Synonyms: hypersensitive to tert-butyl hydroperoxide; sensitive to 2-methyl-prop-2-yl-hydroperoxide; sensitive to t-BOOH; sensitive to TBHP; sensitive to tert-butyl hydroperoxide during vegetative growth
Parent terms: is a increased sensitivity to chemical during vegetative growth
